GO term: carnitine O-palmitoyltransferase activity
Species: Danio rerio
Database: Gene Ontology annotations
Description: Catalysis of the reaction: palmitoyl-CoA + L-carnitine = CoA + L-palmitoylcarnitine.
Identifier: GO:0004095
Parent terms: is a carnitine O-acyltransferase activity; is a O-palmitoyltransferase activity
Aspect: molecular function
Evidence codes: IBA biological aspect of ancestor; IEA electronic annotation; ISS sequence or structural similarity

Genes annotated directly (4):
- cpt2 (carnitine palmitoyltransferase 2): enables, IEA; ISS; IBA
- cpt1aa (carnitine palmitoyltransferase 1Aa (liver)): enables, IEA; IBA
- cpt1ab (carnitine palmitoyltransferase 1Ab (liver)): enables, IEA
- cpt1b (carnitine palmitoyltransferase 1B (muscle)): enables, IEA; IBA
